Organism: Saccharomyces cerevisiae S288C
Source: Saccharomyces Genome Database phenotype annotations (part 1 of 3)

Genes whose perturbation gives this phenotype (439):
- TDA1: null, classical genetics, log phase, upregulation of COS12 mRNA in the null mutant during log-phase growth PMID:40568959; null, classical genetics, log phase, upregulation of HXT6 mRNA in the null mutant during log-phase growth PMID:40568959; null, classical genetics, post‐diauxic shift, upregulation of AIM33 mRNA in the null mutant during the post‐diauxic shift PMID:40568959; 4 more
- HIR2: null, classical genetics, increased abundance of the 35S rRNA precursor in null mutants of HIR complex subunits PMID:23962978
- RNY1: null, classical genetics, rapamycin, Following 1 hr rapamycin treatment, mRNAs enriched in the vacuole (HOM2 and HIS5) showed 3- to 4-fol PMID:33875662; null, classical genetics, phosphate rich, high level induction of PHO84 mRNA encoding a high affinity inorganic phosphate transporter in cells PMID:42786977; null, classical genetics, phosphate rich, induction of genes required for polyphosphate synthesis such as VTC1-VTC4 mRNAs and PHM6 in cells gr PMID:42786977; 3 more
- RDN18-2: reduction of function, classical genetics, non-starvation conditions, gcn2∆ background PMID:18708582
- MRT4: conditional, classical genetics, defect in mRNA turnover PMID:10471698
- SMI1: null, classical genetics, increased expression of PNC1 mRNA PMID:33402426; null, classical genetics, increase levels of the PNC1 transcript in the null mutant dependent on the presence of Msn2/4 PMID:33837734
- MSN2: overexpression, classical genetics, stationary, significant elevation in the levels pf PUT1 mRNA in stationary phase cells PMID:31646149
- RSA4: overexpression, classical genetics, accumulation of 7S pre-rRNA, indicative of a late pre-rRNA processing defect PMID:19737519
- KRI1: repressible, classical genetics PMID:11027267
- RIX1 (Rix1p): repressible, classical genetics PMID:14759368
- RPS29A: null, classical genetics, increased cytoplasmic levels the 20S pre-rRNA precursor of 18S rRNA, due to inefficient cleavage at  PMID:40884398
- BUD22: null, classical genetics, abundance of 35S pre-rRNA is increased; abundance of 18S and 20S species is decreased PMID:19806183; null, classical genetics, 35S and 7S rRNAs accumulate; processing of the 20S rRNA is also decreased PMID:20498295
- CIM1: null, classical genetics, COB mRNA levels are elevated in the null mutant relative to wt cells grown in YPD PMID:37850632; null, classical genetics, COX1 mRNA levels are elevated in the null mutant relative to wt cells grown in YPD PMID:37850632; null, classical genetics, COX3 mRNA levels are elevated in the null mutant relative to wt cells grown in YPD; restored to wt l PMID:37850632; 2 more
- STE12: unspecified, classical genetics, elevated basal expression of FUS1-lacZ relative to wt, with no additional increase upon the addition PMID:38560781; unspecified, classical genetics, elevated expression of the fMAPK reporter FRE-lacZ relative to wt PMID:38560781; unspecified, classical genetics, increased expression of a filamentous MAPK-pathway dependent growth reporter, FUS1-HIS3, in the abse PMID:38560781; 1 more
- NCR1: null, classical genetics, significant increase in the expression of a CTH2 promoter driven lacZ reporter; the CTH2 promoter co PMID:37047194
- UTP7: repressible, classical genetics PMID:15590835; repressible, classical genetics PMID:15489292
- FSH3: overexpression, classical genetics, 1.7 fold increase in expression of AIF1 mRNA, a gene involved in endonuclease G apoptotic pathways;  PMID:30776074; overexpression, classical genetics, 2.4-fold increase in expression of AIF1 mRNA, a gene involved in caspase-independent apoptotic pathw PMID:30776074
- MCD1 (kleisin alpha): conditional, classical genetics, permissive temperature (30°C), significant increase in expression of CHS3 mRNA relative to wt PMID:33683362; conditional, classical genetics, permissive temperature (30°C), significant increase in expression of GSC2/FKS2 mRNA relative to wt PMID:33683362
- ECM19: null, classical genetics, CTA1 mRNA and other redox-related genes are up-regulated in the null mutant PMID:41269904; null, classical genetics, TSA2 mRNA and other redox-related genes are up-regulated in the null mutant PMID:41269904
- UTP6: repressible, classical genetics PMID:15489292
- ULP2: null, classical genetics, >2-fold increase in the levels of unspliced, intron-containing RPS31B pre-mRNA relative to wt PMID:39055101
- PMI40: unspecified, classical genetics, increased expression of a fMAPK-pathway dependent reporter, FUS1-lacZ relative to wt, in this fMAPK  PMID:38560781
- GRC3: repressible, classical genetics, under control of tetracycline-regulated promoter PMID:23175604
- RPB8: conditional, classical genetics PMID:11486042
- DBP2 (DEAD-box ATP-dependent RNA helicase DBP2): null, classical genetics, glucose medium (repressing conditions) PMID:22679025
- CLF1: null, classical genetics PMID:10445879; repressible, classical genetics PMID:11105756
- YTH1: conditional, classical genetics PMID:19369424
- SIR2: null, classical genetics PMID:18007593; null, classical genetics, YPGal, GAL2 mRNA is induced faster and to higher levels than in wt cells upon shift to galactose-containing PMID:19948494; null, classical genetics, increased transcription of the rDNA non-transcribed spacer (NTS) region PMID:22621897
- NCW2: null, classical genetics, increased expression of FKS1 relative to wt; not increased further by treatment with 0.002% polyhexa PMID:31598818; null, classical genetics, increased expression of KRE6 relative to wt; not increased further by treatment with 0.002% polyhexa PMID:31598818
- FYV7: null, classical genetics PMID:12837249
- CDC34: overexpression, classical genetics PMID:18463149
- CSL4: repressible, classical genetics PMID:10465791; repressible, classical genetics PMID:10734186; unspecified, classical genetics, cells have a superkiller phenotype (enhanced killing at 30 deg C) PMID:363683; 6 more
- EAP1: null, classical genetics, increased abundance of 35S pre-rRNA PMID:23962978
- HST3: null, classical genetics, increased transcription of the rDNA non-transcribed spacer (NTS) region PMID:22621897
- GND1 (phosphogluconate dehydrogenase (decarboxylating) GND1): null, classical genetics, glucose-containing, upregulation of ALD6 mRNA in comparison to wt after 12 hours in glucose-containing media during ferm PMID:39273244
- BUR2: null, classical genetics, increased levels of EST1 mRNA PMID:34781413; null, classical genetics, increased levels of EST2 mRNA PMID:34781413; null, classical genetics, increased levels of EST3 mRNA PMID:34781413
- RRP6: null, classical genetics PMID:10465791; null, classical genetics PMID:9582370; null, classical genetics, elevated temperature (37°C) PMID:10734186; 19 more
- DCS1: null, classical genetics, increased stability of mRNAs PMID:16260594
- XRS2: null, classical genetics, double-strand break (DSB), the levels of AIM14 (YNO1) mRNA that are unregulated by one DSB in wt cells, are further unregulated PMID:39018963
- HEK2: overexpression, classical genetics PMID:18805955
- BRX1 (ribosome biogenesis protein BRX1): repressible, classical genetics, delayed pre-RNA processing leads to accumulation of the 35S precursor and 27S intermediate; reduced  PMID:11843177
- DHH1: null, classical genetics, Dhh1p represses ATG gene expression in nutrient-replete conditions; dhh1 null shows increased mRNA l PMID:26098573
- FUN12: null, classical genetics, reduced temperature (20°C) PMID:19806183
- ARO8: null, homozygous diploid, 6-fold increase in the expression of ARO10 mRNA, as assayed by qRT-PCR PMID:33852023
- POP2: null, classical genetics, significant increase in mRNA half-life PMID:24206186
- PTA1: conditional, classical genetics PMID:19369424
- CTP1: null, classical genetics, glucose (2%) | exponential, 40% increase in the levels of YHM2 mRNA levels relative to wt during exponential phase in glucose-co PMID:38339147; null, classical genetics, glucose (2%) | stationary, ~30% increase in the levels of YHM2 mRNA levels relative to wt during stationary phase in glucose-co PMID:38339147
- SUP45: reduction of function, classical genetics PMID:18657261
- MSL5: reduction of function, classical genetics PMID:18375978
- ACC1: conditional, classical genetics, elevated temperature (37°C), increased accumulation in nucleus PMID:8045930
- SSN3: null, classical genetics, highly upregulated PMID:16361226; null, classical genetics, upregulated more than two fold PMID:16361226; null, systematic mutation set PMID:17660569
- TPK1: null, classical genetics, increased expression of YRO2 mRNA relative to wt using a lacZ reporter PMID:39065219; null, classical genetics, small increase in expression of YGP1 mRNA relative to wt using a lacZ reporter PMID:39065219
- HDA1: null, classical genetics, significant upregulation of genes encoding glycogen biosynthesis enzymes PMID:33790287; null, classical genetics, significant upregulation of genes encoding trehalose biosynthesis enzymes PMID:33790287
- SET1: null, classical genetics PMID:21709022; null, classical genetics, loss of subtelomeric gene repression including derepression of TEL07L- and TEL09R-adjacent genes PMID:36416860; null, classical genetics, increased steady state levels of CDC13 mRNA, which encodes a telomere maintenance factor and subunit PMID:36416860; 5 more
- ADH4: null, classical genetics, 8.00-fold increase in expression PMID:33502852; null, classical genetics, 9.46-fold increase in expression PMID:33502852
- PHO87: null, classical genetics, ACC1 mRNA level increased 1.5 to 1.6-fold relative to wt cells PMID:32462239; null, classical genetics, ARE2 mRNA level increased 1.5 to 1.9-fold relative to wt cells PMID:32462239; null, classical genetics, CHO2 mRNA level increased 1.7 to 1.9-fold relative to wt cells PMID:32462239; 11 more
- STE11: activation, classical genetics, high basal expression of FUS1-lacZ PMID:1628832; activation, classical genetics, increased expression of a fMAPK-pathway dependent reporter, FUS1-lacZ relative to wt, in this fMAPK  PMID:38560781; activation, classical genetics, increased expression of a filamentous MAPK-pathway dependent growth reporter, FUS1-HIS3, in the abse PMID:38560781; 1 more
- YRB2: repressible, classical genetics PMID:19806183
- NOP14: repressible, classical genetics PMID:15489292
- SNU66: null, classical genetics, reduced temperature (20°C) PMID:19806183
- RPS29B: null, classical genetics, increased cytoplasmic levels the 20S pre-rRNA precursor of 18S rRNA, due to inefficient cleavage at  PMID:40884398
- LSM6: null, classical genetics, reduced temperature (20°C) PMID:19806183
- IRA2: unspecified, classical genetics, increased expression of a filamentous MAPK-pathway dependent growth reporter, FUS1-HIS3, in the abse PMID:38560781; unspecified, classical genetics, increased fMAPK activity based on increased expression of a fMAPK-pathway dependent reporter, FUS1-l PMID:38560781
- NFG1: null, classical genetics, SGAL (2% galactose), elevated fMAPK activity based on the FUS1-lacZ reporter PMID:32665277; null, classical genetics, YP-GAL (2% galactose), modest ~0.5-fold increase in the expression of FLO11 mRNA PMID:32665277
- RAD9: null, homozygous diploid, UV irradiation (180 J/m2) PMID:17874115
- GCV3: null, classical genetics, upregulated less than two fold PMID:16361226
- BUD32: null, classical genetics, upregulated less than two fold PMID:16361226
- MTM1: null, classical genetics, dramatic increase in the levels of ZRC1 mRNA; further increased by increasing concentrations of ZnSO PMID:33872833
- JJJ1: overexpression, classical genetics PMID:18463149; null, classical genetics PMID:20368619
- VTS1 (Vts1p): null, phenotype assays, Three times slower decay of reporter RNA than wild-type PMID:31757755
- IRE1: null, classical genetics, RPN4 mRNA is upregulated 4-fold after an 8 hr of induction of Htt103Q (Huntingtin protein containing PMID:36757110
- MTR3 (exosome non-catalytic core subunit MTR3): conditional, classical genetics, elevated temperature (37°C) PMID:10465791; conditional, classical genetics PMID:8534909; conditional, classical genetics, elevated temperature (37°C) PMID:10734186; 5 more
- RCK2: unspecified, classical genetics, increased expression of a filamentous MAPK-pathway dependent growth reporter, FUS1-HIS3, in the abse PMID:38560781; unspecified, classical genetics, increased fMAPK activity based on increased expression of a fMAPK-pathway dependent reporter, FUS1-l PMID:38560781
- BUD31: null, classical genetics, elevated temperature (37°C), similar results seen for unspliced SRC1, PFY1 and YSC84 pre-mRNAs; concommitant decrease in mature,  PMID:22789856
- RAD6: null, classical genetics, increased steady state levels of EST1 mRNA, which encodes a telomerase subunit PMID:36416860; null, classical genetics, increased steady state levels of STN1 mRNA, which encodes a telomere maintenance factor and subunit  PMID:36416860; null, classical genetics, increased steady state levels of TLC1 RNA, which encodes the telomerase RNA subunit PMID:36416860; 1 more
- TSR3: null, classical genetics PMID:19806183
- SKI6: repressible, classical genetics PMID:10734186; conditional, classical genetics, elevated temperature (37°C) PMID:10611222; repressible, classical genetics PMID:10508172; 5 more
- APQ12: null, classical genetics, mRNA stabilized approximately 2-fold relative to wt PMID:15273328
- DOT1: overexpression, classical genetics, mRNAs of a small subset of RNA PolII protein-coding genes (ADA2, ASC1, HIS6, MLF3, MNL1, RIA1, UTP22 PMID:15616569
- AAN1: null, classical genetics, significant increase in the transcript levels of BAT2, which encodes a protein involved in branched- PMID:35577788
- UBR2: null, classical genetics, upregulated less than two fold PMID:16361226; null, classical genetics, upregulated more than two fold PMID:16361226
- HOS3: null, classical genetics, increased post-transcriptional levels of GAL1 mRNA; less pronounced differences in GAL1 mRNA levels  PMID:35735140
- RRP15: repressible, classical genetics PMID:15769876
- MED1: null, systematic mutation set PMID:17660569
- TRF5: null, classical genetics PMID:15935758; null, classical genetics PMID:19593367; null, classical genetics, HSP150 and TIR2 mRNAs also accumulate PMID:19593367; 3 more
- SPT6: reduction of function, classical genetics, growth on -lys media, resulting from increased transcription of lys2-128δ, the Spt- phenotype PMID:40972526
- NRS1: overexpression, classical genetics, up-regulated expression of CLN2 mRNA, part of the G1/S regulon, and many other SBF (enriched 12-fold PMID:35239649; overexpression, classical genetics, up-regulated expression of HCM1 mRNA, part of the G1/S regulon, and many other SBF (enriched 12-fold PMID:35239649; overexpression, classical genetics, up-regulated expression of HO mRNA, part of the G1/S regulon, and many other SBF (enriched 12-fold)  PMID:35239649; 2 more
- NAB3: conditional, classical genetics PMID:18591258
- TOM70: overexpression, classical genetics, increased mRNA levels of genes that encode mitochondrial polymerase subunits such as RPO41 (~2.7 fol PMID:35234609; overexpression, classical genetics, increased mRNA levels of genes that recognize/bind to promoters of mitochondrial genes impacted by T PMID:35234609; overexpression, classical genetics, increased mRNA levels of many nucleus-encoded mitochondrial proteins including: TOM7, TIM23, CIT1, A PMID:35234609
- NOP12: null, classical genetics PMID:11452019
- PMP3: null, classical genetics, increased levels of TLD1 mRNA in the null mutant relative to wt PMID:39245192
- CIN5 (Cin5p): overexpression, classical genetics, galactose (2%), increased induction of an ERK-type MAPK growth reporter, FUS1-HIS3, in a ste4 null background to bia PMID:33335117
- SEC63: conditional, classical genetics, elevated temperature (37°C) PMID:8305736
- ORM1 (sphingolipid homeostasis protein ORM1): null, classical genetics, upregulation of DGA1 mRNA relative to wt PMID:36719521; null, classical genetics, upregulation of LRO1 mRNA relative to wt PMID:36719521
- MSS11: overexpression, classical genetics, glucose (4%), 1.7-fold upregulation of MAE1 mRNA PMID:42228157; overexpression, classical genetics, glucose (4%), 1251.98-fold upregulation of BI4 mRNA PMID:42228157; overexpression, classical genetics, glucose (4%), 4.35-fold upregulation of SLS1 mRNA PMID:42228157; 1 more
- MOG1: null, classical genetics, reduced temperature (20°C) PMID:19806183
- KAR2: overexpression, classical genetics, galactose (2%), increased induction of an ERK-type MAPK growth reporter, FUS1-HIS3, in a ste4 null background to bia PMID:33335117; unspecified, classical genetics, increased expression of a filamentous MAPK-pathway dependent growth reporter, FUS1-HIS3, in the abse PMID:38560781; unspecified, classical genetics, increased fMAPK activity based on increased expression of a fMAPK-pathway dependent reporter, FUS1-l PMID:38560781
- BRE1: null, classical genetics, stationary, upregulation of DSE1 mRNA in the aged null mutant in contrast to wt where it downregulated PMID:37796660; null, classical genetics, stationary, upregulation of DSE2 mRNA in the aged null mutant in contrast to wt where it downregulated PMID:37796660; null, classical genetics, stationary, upregulation of EGT2 mRNA in the aged null mutant in contrast to wt where it downregulated PMID:37796660; 2 more
- MGA2: null, classical genetics, iron-deficient | bathophenanthroline disulfonic acid (100μM), attenuated reduction in SDH4 mRNA levels observed in wt cells upon iron depletion PMID:41988931; null, classical genetics, iron-deficient | bathophenanthroline disulfonic acid (100μM), attenuated reduction of SDH2 mRNA levels observed in wt cells upon iron depletion PMID:41988931
- RTT103: null, classical genetics, increase in the levels of TERRA RNA from multiple chromosomes PMID:36974034; null, classical genetics, elevated temperature (39°C), increased stability of sub-telomeric transcripts such as YFR057W, using a background with a temperat PMID:36974034; null, classical genetics, elevated temperature (39°C), increased stability of sub-telomeric transcripts such as YIR042C, using a background with a temperat PMID:36974034
- NOP9: repressible, classical genetics PMID:17956976; repressible, classical genetics, abundance of 35S pre-rRNA is increased; abundance of 18S and 20S species is decreased PMID:19806183
- ORM2: null, classical genetics, upregulation of DGA1 mRNA relative to wt PMID:36719521; null, classical genetics, upregulation of FAS1 mRNA relative to wt PMID:36719521; null, classical genetics, upregulation of FAS2 mRNA relative to wt PMID:36719521; 1 more
- MIG2: overexpression, classical genetics, galactose (2%), increased induction of an ERK-type MAPK growth reporter, FUS1-HIS3, in a ste4 null background to bia PMID:33335117
- MGE1: overexpression, classical genetics PMID:28720726
- MTQ2: null, classical genetics PMID:18657261
- PHO91: null, classical genetics, ACC1 mRNA level increased 1.5 to 1.6-fold relative to wt cells PMID:32462239; null, classical genetics, ARE2 mRNA level increased 1.5 to 1.9-fold relative to wt cells PMID:32462239; null, classical genetics, CHO2 mRNA level increased 1.7 to 1.9-fold relative to wt cells PMID:32462239; 10 more
- NHP6A: null, classical genetics, 3-fold increase PMID:11470514
- HSF1: activation, classical genetics, 1.8-fold PMID:18323774
- YAR1: null, classical genetics PMID:22570489; null, classical genetics, Mutant also has reduced levels of all pre-rRNAs formed from the 35S pre-rRNA, including 27S and 7S p PMID:22570489
- TPK3: null, classical genetics PMID:9811878; null, classical genetics, increased expression of YRO2 mRNA relative to wt using a lacZ reporter PMID:39065219; null, classical genetics, large increase in expression of YGP1 mRNA relative to wt using a lacZ reporter PMID:39065219
- LOS1: null, classical genetics, nuclear accumulation PMID:18045534
- PDC1: null, classical genetics, 15.06-fold increase in expression PMID:33502852; null, classical genetics, 8.79-fold increase in expression PMID:33502852
- HHO1: null, classical genetics PMID:11574687
- IPI1: repressible, classical genetics PMID:14759368
- RRP43: repressible, classical genetics PMID:10734186; repressible, classical genetics PMID:10508172; repressible, classical genetics PMID:9973615; 3 more
- SFG1: null, classical genetics, YP-GAL (2% galactose), >2-fold increase in the expression of DSE1 mRNA under conditions that promote filamentous growth PMID:32665277; null, classical genetics, YP-GAL (2% galactose), >2-fold increase in the expression of SCW11 mRNA under conditions that promote filamentous growth PMID:32665277; null, classical genetics, YP-GAL (2% galactose), ~2-fold increase in the expression of DSE2 mRNA under conditions that promote filamentous growth PMID:32665277; 1 more
- MTR10: conditional, classical genetics, elevated temperature (37°C), increased accumulation in nucleus PMID:8045930
- IFH1: reduction of function, classical genetics PMID:7785326; overexpression, classical genetics, mRNAs of the majority of ribosomal protein genes are induced 2-5 fold PMID:15616569
- RRP46: repressible, classical genetics PMID:10465791; repressible, classical genetics PMID:10734186; repressible, classical genetics PMID:19369424
- PHO23: null, classical genetics PMID:21709022
- CUP9: null, classical genetics, highly upregulated PMID:16361226
- TFC4: gain of function, classical genetics PMID:2686985
- LAS1: repressible, classical genetics PMID:22083961; repressible, classical genetics, under control of tetracycline-regulated promoter PMID:23175604
- KAR4: null, homozygous diploid, sporulation, increased transcription of RME1 mRNA during the first 12 hours of meiosis PMID:37639444
- YGR122W: null, systematic mutation set PMID:17660569
- SUT1: overexpression, classical genetics, also observed for DAN1-lacZ PMID:19793923
- SNR52: null, classical genetics, moderate accumulation of the dead end species of 23S rRNA PMID:15546625
- ERB1: overexpression, classical genetics PMID:18463149
- ESF1: repressible, classical genetics, abundance of 35S pre-rRNA is increased; virtually complete loss of 20S amd 27SA2 precursors PMID:15056729
- SNR128: repressible, classical genetics PMID:2406561
- YML082W (putative cystathionine gamma-synthase): null, classical genetics PMID:33502852
- MRS6: overexpression, classical genetics, galactose (2%), increased induction of an ERK-type MAPK growth reporter, FUS1-HIS3, in a ste4 null background to bia PMID:33335117
- HXK2 (hexokinase 2): null, classical genetics, glucose medium (repressing conditions) PMID:2201902; null, classical genetics, HXT6 mRNA levels are up-regulated 4- to 6-fold in the null mutant relative to wt PMID:38697344; null, classical genetics, ZWF1 mRNA levels are up-regulated 1.5-fold in the null mutant relative to wt PMID:38697344
- RDN18-1 (18S ribosomal RNA): reduction of function, classical genetics, non-starvation conditions, gcn2∆ background PMID:18708582
- NOP1: repressible, classical genetics PMID:1825809; repressible, classical genetics PMID:17064667
- POL30: overexpression, classical genetics PMID:18463149
- THP1: null, classical genetics PMID:12411502
- TIM8: null, classical genetics, expression levels of some canonical unfolded protein response (UPR) target genes, such as LHS1 INO1  PMID:40001574
- PHO80 (Pho80p): null, classical genetics, high phosphate (11mM), overexpression of PHO84 mRNA under high Pi conditions PMID:31797348; null, classical genetics, low phosphate (0.22mM), overexpression of PHO84 mRNA under low Pi conditions PMID:31797348; null, classical genetics, high phosphate, 16.5-fold increase in the expression of PHM6 mRNA in high phosphate synthetic media relative to wt PMID:37574219; 20 more
- GPA1: conditional, classical genetics, elevated temperature (36°C) PMID:3136318
- ECM16 (ATP-dependent RNA helicase ECM16): dominant negative, classical genetics PMID:16449634
- PDC5: null, classical genetics PMID:33502852; null, classical genetics, 15.70-fold increase in expression PMID:33502852; null, classical genetics, 20.91-fold increase in expression PMID:33502852
- BMH1: overexpression, classical genetics, galactose (2%), increased induction of an ERK-type MAPK growth reporter, FUS1-HIS3, in a ste4 null background to bia PMID:33335117
- WTM2: overexpression, classical genetics PMID:16980392
- NMD2: null, classical genetics, xrn1 null mutant background PMID:12881429
- RNT1: null, classical genetics PMID:16373491; null, classical genetics, decreased cleavage of stress responsive gene HSL1 PMID:22576366; null, classical genetics, decreased cleavage of stress responsive gene SWI4 in all cell cycle phases PMID:22576366
- RRN6: overexpression, classical genetics, galactose (2%), increased induction of an ERK-type MAPK growth reporter, FUS1-HIS3, in a ste4 null background to bia PMID:33335117
- UTP20: repressible, classical genetics PMID:15590835
- TUP1: reduction of function, classical genetics, >2-fold increase in expression of HO mRNA in an otherwise wt background, >3-fold in a swi5 ash1 stra PMID:34849878; reduction of function, classical genetics, reduction in the downregulation of a-specific genes in MAT alpha cells including STE2, STE6 and MFA2 PMID:34849878; reduction of function, classical genetics, upregulation of a-specific genes that are normally downregulated in MAT alpha cells including BAR1,  PMID:34849878; 5 more

Phenotype: RNA accumulation: increased
Abundance of a specified RNA or class of RNAs.
Child terms with annotated genes: RNA accumulation: increased (doxycycline) (2); RNA accumulation: increased (furfural) (3); RNA accumulation: increased (tunicamycin) (1); RNA accumulation: increased (hydrogen peroxide) (4); RNA accumulation: increased (calcium dichloride) (9); RNA accumulation: increased (4-nitroquinoline N-oxide) (1); RNA accumulation: increased (vanillin) (2); RNA accumulation: increased (sodium chloride) (4); RNA accumulation: increased (isobutanol) (1); RNA accumulation: increased (aluminium trichloride) (2); RNA accumulation: increased (4,7-diphenyl-1,10-phenanthroline 4',4''-disulfonate) (4); RNA accumulation: increased (1,4-dithiothreitol) (1); RNA accumulation: increased (allyl alcohol) (1); RNA accumulation: increased (acetic acid) (4); RNA accumulation: increased (sirolimus) (1); RNA accumulation: increased (methylglyoxal) (1); RNA accumulation: increased (catechol) (1); RNA accumulation: increased (methionine) (1)
